Transcription factor: ZNF557 (zinc finger protein 557)
Species: Homo sapiens
Database: ChEA3 tissue library, ovary
Content: genes co-expressed with the factor in samples of this tissue

Co-expressed genes (300):
TAF8 CCL5 ZNF426 FAM221A RSAD2 HINFP ZBTB8A ZBTB25 GABPB2 LRRC57 TOR1AIP2 TRIM72 CD3G ADAMTS4 SLC35E3 ZNF506 ZNF273 ZNF101 SSTR2 ZNF844 MPV17L HELB TMEM212 ORAI2 MED28
CACNA1A WDPCP MDM4 BORCS8 METTL2B ZFP42 TBC1D8B RASEF AP4S1 NOPCHAP1 TSPAN10 FAM241A ZNF66 C4orf36 ZNF587 CTD-2552B11.3 FRK ZNF26 MORN3 ALG14 CFLAR ZNF556 HLA-DQA1 PLEKHA3 CYSLTR1
HNRNPA1P54 GDPGP1 AGO3 CFAP54 RP11-170L3.7 ZNF674 DACT3 RP11-229P13.2 FAM110B ZNF37BP SAG TMEM45A GNLY TOGARAM2 NDUFV3 ZNF445 KLRD1 ZNF785 EXOSC6 RPAP2 BCAS4 ASB3 YIPF4 RPS6KA5 CCDC122
HMGB1P39 MORC4 POU2AF1 IGHV3-38 CDKL5 P2RX4 ABCC9 RASGRP3 GSTO2 ZNF490 ADAMTSL3 ABHD18 KLLN ODF2L SOD2 ADAM32 FEM1A IGHV3-52 PCDHA4 MTRFR FAM228B ZNF8 C2orf92 FGF13 BCL2L14
POU5F2 ASTN2 TRMT9B CYP3A5 MIPOL1 PET100 SPATA6L NEDD4 RP11-124L9.2 UBXN2A IGKV3D-11 IGKV6D-21 FTO ZNF726 MRPS18A PEAK1 PEX26 CA5A PCSK7 TRIM73 TSLIG3C TCTN1 CTC-479C5.12 SFXN2 ZNF382
CYB5R5 PLA2G4C ZC3H11D PGPEP1 ZNF713 RILPL2 PXMP4 MYLK3 EFCAB11 SENP5 LRMDA ZNF264 TMEM217 ZNF397 INPP5B SLC38A6 RP11-286N22.8 ZSWIM1 EFCAB12 LAIR1 ZNF383 NCMAP BTBD7P1 CCDC125 DPPA4
HIF3A OR7D2 GNRHR2 NUPR1 GPM6A ZNF891 DMAC2L CAPS FBXL20 AC110926.4 TMEM266 IRGQ ZNF527 ZNF302 RCAN3 FSIP2 ZNF554 TRIM22 ZNF419 TRAPPC2 YAF2 ZNF791 PCDHGA6 SPMIP5 RPL32P26
HLA-V ZNF121 LYRM7 MRPL42 BLOC1S6 OR7E94P MAP1LC3C RPLP0P2 ARID4B SEPTIN7P2 MAGI2 CNR2 RO60 KCNB1 CLEC7A KPNA5 PGBD4 ZPR1 PLEKHM1P1 LRTOMT RGS9 ATP10B ALG11 NEGR1 GIPR
CCL8 ZNF471 MR1 ATAD3C NT5DC3 PCNX2 ZNHIT1 ZNF268 DAPK2 AC019109.1 RBM23 ATP9B ZNF670-ZNF695 P2RX5-TAX1BP3 SOX11 CTSS SPRYD4 SLC1A6 OPHN1 CASP8 CLN3 SCAI KIAA1328 LYZ IGHV3-41
WNT9B ENTPD1 PRELP CYP20A1 PECAM1 S1PR2 ZNF665 RP11-44M6.3 L2HGDH INTU ADGRD2 PCP4 HOOK3 AL353898.1 PRR19 PCDHB1 IGHVII-30-43 H2AC6 RNF125 STAG3L3 SFI1 CACNA1D NDRG2 RBM48 NANOG
RP11-307A17.2 GK5 IGKV1D-33 SLC52A1 PPP1CB SFT2D2 TANGO2 SLC28A2 ZNF793 ST3GAL2 ARL11 USHBP1 SCD5 RBBP5 CLN5 REXO1L1P ZBTB8B NUGGC ZNF562 BTBD19 MTPAP ZNF321P PEX13 DNAL1 TRIM69
ZNF28 NCKAP1L IGSF6 FBXL18 HEPACAM MS4A6A EIF4E AP1M1 MOCS3 LCLAT1 ZC3H6 BPHL PCDH11Y APOBEC3G FAM110D NLRP12 VTI1A SACK1F ZNF43 TMEM192 NICN1 CCDC90B ST8SIA1 ZNF154 PDP2
